negative regulation of cell development
Homo sapiens, Harmonizome dataset GO Biological Process Annotations 2023

Any process that decreases the rate, frequency or extent of the progression of the cell over time, from its formation to the mature structure. Cell development does not include the steps involved in committing a cell to a specific fate. (Gene Ontology, GO_0010721)

Link: http://amigo.geneontology.org/amigo/term/GO_0010721
Set type: biological process
Association: gene-biological process associations from curated gene annotations
Measurement: association by literature curation

Genes (23):
- GSK3A (glycogen synthase kinase 3 alpha)
- GSK3B (glycogen synthase kinase 3 beta)
- RFLNB (refilin B)
- WNT7A (Wnt family member 7A)
- CCL11 (C-C motif chemokine ligand 11)
- IL17D (interleukin 17D)
- PTHLH (parathyroid hormone like hormone)
- SORL1 (sortilin related receptor 1)
- NOTCH1 (notch receptor 1)
- B2M (beta-2-microglobulin)
- IL6 (interleukin 6)
- REST (RE1 silencing transcription factor)
- APLP2 (amyloid beta precursor like protein 2)
- MBD1 (methyl-CpG binding domain protein 1)
- PAX6 (paired box 6)
- IGF1 (insulin like growth factor 1)
- DYNLT1 (dynein light chain Tctex-type 1)
- IL1B (interleukin 1 beta)
- TNF (tumor necrosis factor)
- HOOK3 (hook microtubule tethering protein 3)
- WNT3A (Wnt family member 3A)
- RFLNA (refilin A)
- CAV3 (caveolin 3)
